Phenotype: Arteriovenous malformation
Organism: Homo sapiens
Source: Human Phenotype Ontology gene annotations
An anomalous configuration of blood vessels that shunts arterial blood directly into veins without passing through the capillaries.
Identifier: HP:0100026
Parent terms: is a Abnormal blood vessel morphology
Child terms with annotated genes: Spinal arteriovenous malformation (3); Cerebral arteriovenous malformation (7); Gastrointestinal arteriovenous malformation (5); Arteriovenous fistula (12); Pulmonary arteriovenous malformation (5); Hepatic arteriovenous malformation (4)

Genes with this phenotype in their diseases (47):
- GNA11 (G protein subunit alpha 11): Cutis marmorata telangiectatica congenita (ORPHA:1556, very frequent)
- RAD51C (RAD51 paralog C): Fanconi anemia (ORPHA:84, occasional)
- SLX4 (SLX4 structure-specific endonuclease subunit): Fanconi anemia (ORPHA:84, occasional)
- FAT4 (FAT atypical cadherin 4): Hennekam syndrome (ORPHA:2136, occasional)
- ADAMTS3 (ADAM metallopeptidase with thrombospondin type 1 motif 3): Hennekam syndrome (ORPHA:2136, occasional)
- GNAQ (G protein subunit alpha q): Familial multiple nevi flammei (ORPHA:624, very frequent)
- FANCD2 (FA complementation group D2): Fanconi anemia (ORPHA:84, occasional)
- BRCA2 (BRCA2 DNA repair associated): Fanconi anemia (ORPHA:84, occasional)
- RASA1 (RAS p21 protein activator 1): Parkes Weber syndrome (ORPHA:90307, very frequent); capillary malformation-arteriovenous malformation 1 (OMIM:608354, 8/50)
- GLMN (glomulin): Glomuvenous malformation (ORPHA:83454, very frequent)
- BRIP1 (BRCA1 interacting DNA helicase 1): Fanconi anemia (ORPHA:84, occasional)
- GDF2 (growth differentiation factor 2): Hereditary hemorrhagic telangiectasia (ORPHA:774, frequent)
- FANCG (FA complementation group G): Fanconi anemia (ORPHA:84, occasional)
- PIK3CA (phosphatidylinositol-4,5-bisphosphate 3-kinase catalytic subunit alpha): Megalencephaly-capillary malformation-polymicrogyria syndrome (ORPHA:60040, very frequent); CLOVES syndrome (ORPHA:140944, occasional)
- ACVRL1 (activin A receptor like type 1): Hereditary hemorrhagic telangiectasia (ORPHA:774, frequent)
- PALB2 (partner and localizer of BRCA2): Fanconi anemia (ORPHA:84, occasional)
- FANCE (FA complementation group E): Fanconi anemia (ORPHA:84, occasional)
- ARL6IP6 (ARF like GTPase 6 interacting protein 6): Cutis marmorata telangiectatica congenita (ORPHA:1556, very frequent)
- FANCL (FA complementation group L): Fanconi anemia (ORPHA:84, occasional)
- MAD2L2 (mitotic arrest deficient 2 like 2): Fanconi anemia (ORPHA:84, occasional)
- FANCC (FA complementation group C): Fanconi anemia (ORPHA:84, occasional)
- ARHGAP31 (Rho GTPase activating protein 31): Adams-Oliver syndrome (ORPHA:974, occasional)
- FANCM (FA complementation group M): Fanconi anemia (ORPHA:84, occasional)
- AKT1 (AKT serine/threonine kinase 1): Proteus syndrome (ORPHA:744, very frequent)
- FANCB (FA complementation group B): Fanconi anemia (ORPHA:84, occasional)
- SMAD4 (SMAD family member 4): Hereditary hemorrhagic telangiectasia (ORPHA:774, frequent)
- BRCA1 (BRCA1 DNA repair associated): Fanconi anemia (ORPHA:84, occasional)
- NOTCH1 (notch receptor 1): Adams-Oliver syndrome (ORPHA:974, occasional)
- FANCA (FA complementation group A): Fanconi anemia (ORPHA:84, occasional)
- ERCC4 (ERCC excision repair 4, endonuclease catalytic subunit): Fanconi anemia (ORPHA:84, occasional)
- RBPJ (recombination signal binding protein for immunoglobulin kappa J region): Adams-Oliver syndrome (ORPHA:974, occasional)
- FAAP100 (FA core complex associated protein 100): Fanconi anemia (ORPHA:84, occasional)
- FANCF (FA complementation group F): Fanconi anemia (ORPHA:84, occasional)
- EOGT (EGF domain specific O-linked N-acetylglucosamine transferase): Adams-Oliver syndrome (ORPHA:974, occasional)
- PTEN (phosphatase and tensin homolog): Bannayan-Riley-Ruvalcaba syndrome (ORPHA:109, very frequent); Segmental outgrowth-lipomatosis-arteriovenous malformation-epidermal nevus syndrome (ORPHA:137608, very frequent)
- ENG (endoglin): Hereditary hemorrhagic telangiectasia (ORPHA:774, frequent)
- UBE2T (ubiquitin conjugating enzyme E2 T): Fanconi anemia (ORPHA:84, occasional)
- DOCK6 (dedicator of cytokinesis 6): Adams-Oliver syndrome (ORPHA:974, occasional)
- RAD51 (RAD51 recombinase): Fanconi anemia (ORPHA:84, occasional)
- CBS (cystathionine beta-synthase): Homocystinuria due to cystathionine beta-synthase deficiency (ORPHA:394, frequent)
- TEK (TEK receptor tyrosine kinase): Blue rubber bleb nevus syndrome (ORPHA:1059, very frequent)
- RFWD3 (ring finger and WD repeat domain 3): Fanconi anemia (ORPHA:84, occasional)
- CCBE1 (collagen and calcium binding EGF domains 1): Hennekam syndrome (ORPHA:2136, occasional)
- FANCI (FA complementation group I): Fanconi anemia (ORPHA:84, occasional)
- DLL4 (delta like canonical Notch ligand 4): Adams-Oliver syndrome (ORPHA:974, occasional)
- GUSB (glucuronidase beta): Mucopolysaccharidosis type 7 (ORPHA:584, occasional)
- XRCC2 (X-ray repair cross complementing 2): Fanconi anemia (ORPHA:84, occasional)

Further genes annotated to more specific terms (9):
- AGGF1 (angiogenic factor with G-patch and FHA domains 1)
- CAV1 (caveolin 1)
- COL1A1 (collagen type I alpha 1 chain)
- COL3A1 (collagen type III alpha 1 chain)
- COL5A1 (collagen type V alpha 1 chain)
- COL5A2 (collagen type V alpha 2 chain)
- EPHB4 (EPH receptor B4)
- IL6 (interleukin 6)
- KRAS (KRas proto-oncogene, GTPase)
